# lens fiber cell differentiation

Organism: Homo sapiens
Source: Harmonizome dataset GO Biological Process Annotations 2015
Set type: biological process

The process in which a relatively unspecialized cell acquires specialized features of a lens fiber cell, any of the elongated, tightly packed cells that make up the bulk of the mature lens in the camera-type eye. The cytoplasm of a lens fiber cell is devoid of most intracellular organelles including the cell nucleus, and contains primarily crystallins, a group of water-soluble proteins expressed in vary large quantities. (Gene Ontology, GO_0070306)

Genes (12):
SMAD3, MAF, SKIL, SIX3, TGFB1, NF2, TDRD7, PITX3, CRYGD, FZR1, NTRK3, SLC7A11

Link: http://amigo.geneontology.org/amigo/term/GO:0070306
